reactive arthritis
Homo sapiens, Harmonizome dataset DISEASES Text-mining Gene-Disease Association Evidence Scores

An arthritis that is an autoimmune disease which develops due to an infection located elsewhere in the body. (Human Disease Ontology, DOID_6196)

Set type: disease
Association: gene-disease associations from automated text-mining of biomedical literature
Measurement: association by text-mining

Genes (61):
PHB2 MRAP CREG1 CD79A HSPD1 HLA-B HLA-C CRP HLA-A CD4 TNF RPL23 NDUFB9 TNFRSF1B BLVRB DYNLT1 IFNG COMP AP3D1 NDUFA5 CD80 IER2 LTF SLC11A1 ADGRE5
HSPA1L MINK1 IRF9 IL10 RPL4 ADGRE2 USP8 OR2Y1 MSLNL CD55 C1R CCL16 BPI HLA-E CCL14 ERAP1 TLR4 SUCLG2 RASGRF1 CD5L NELFCD OAS2 PTDSS1 MARCO ACAN
SNRNP40 AGK MMP8 IL2 TNFRSF21 B2M C3 RPS17 REEP5 IL17A HDLBP
